GO term: positive regulation of peroxisome organization
Species: Arabidopsis thaliana
Database: Gene Ontology annotations
Description: Any process that activates or increases the frequency, rate or extent of peroxisome organization.
Identifier: GO:1900064
Synonyms: positive regulation of peroxisome organisation; up regulation of peroxisome organisation; up-regulation of peroxisome organisation; upregulation of peroxisome organisation
Parent terms: is a positive regulation of organelle organization; is a regulation of peroxisome organization
Regulates: positively regulates peroxisome organization
Aspect: biological process
Evidence codes: IGI genetic interaction

Genes annotated directly (1):
- MPK17 (MAP kinase 17): acts upstream of or within, IGI with PMD1 PMID:28931630
